shn (schnurri)
Drosophila melanogaster, TransmiR v3, ChIP-seq

Level 1: binding at a predicted promoter (78):
- dme-mir-9b
- dme-mir-11
- dme-mir-4943
- dme-mir-184
- dme-mir-1012
- dme-mir-8
- dme-mir-967
- dme-mir-9382
- dme-mir-2500
- dme-mir-279
- dme-mir-4949
- dme-mir-2489
- dme-mir-281-1
- dme-mir-2491
- dme-mir-12
- dme-mir-277
- dme-mir-33
- dme-mir-4972
- dme-mir-92a
- dme-mir-2b-2
- dme-mir-92b
- dme-mir-9388
- dme-mir-282
- dme-mir-281-2
- dme-mir-9379
- dme-mir-2b-1
- dme-mir-14
- dme-mir-965
- dme-mir-276a
- dme-mir-9377
- dme-mir-4978
- dme-mir-986
- dme-mir-79
- dme-mir-308
- dme-mir-305
- dme-mir-4967
- dme-mir-4944
- dme-mir-4985
- dme-mir-9373
- dme-mir-190
- dme-mir-34
- dme-mir-996
- dme-mir-307a
- dme-mir-4953
- dme-mir-2493
- dme-mir-2a-2
- dme-mir-2a-1
- dme-mir-9c
- dme-mir-275
- dme-mir-9384
- dme-mir-9371
- dme-mir-1007
- dme-mir-4958
- dme-mir-3644
- dme-mir-1013
- dme-mir-1003
- dme-mir-4964
- dme-mir-283
- dme-mir-304
- dme-mir-4984
- dme-mir-4955
- dme-mir-4957
- dme-mir-10404
- dme-mir-2535b
- dme-mir-4956
- dme-mir-998
- dme-mir-9374
- dme-mir-1005
- dme-mir-9370
- dme-mir-4968
- dme-mir-3645
- dme-mir-4962
- dme-mir-2282
- dme-mir-10
- dme-mir-4975
- dme-mir-306
- dme-bantam
- dme-mir-317
